Organism: Canis lupus familiaris
Source: Gene Ontology annotations
Aspect: molecular function
Evidence codes: IBA biological aspect of ancestor; IEA electronic annotation

Genes annotated directly (2):
- TMT1A: enables, IEA
- TMT1B: enables, IBA; IEA

GO term: thiol S-methyltransferase activity
Catalysis of the reaction: S-adenosyl-L-methionine + a thiol = S-adenosyl-L-homocysteine + a thioether.
Identifier: GO:0018708
Parent terms: is a S-methyltransferase activity; is a S-adenosylmethionine-dependent methyltransferase activity
